Organism: Homo sapiens
Source: DSigDB
Evidence: PubChem bioassay activity

Targets (5):
- APOBEC3A (apolipoprotein B mRNA editing enzyme catalytic subunit 3A): IC50_Mean 1.93 uM
- APOBEC3G (apolipoprotein B mRNA editing enzyme catalytic subunit 3G): IC50 2.62 uM
- EHMT2 (euchromatic histone lysine methyltransferase 2): Potency 0.631 uM; Potency 12.5893 uM
- GNAI1 (G protein subunit alpha i1)
- RGS12 (regulator of G protein signaling 12)

Compound: DMPP
